Organism: Homo sapiens
Source: ChEA3 tissue library, urinary
Content: genes co-expressed with the factor in samples of this tissue

Co-expressed genes (300):
MSL1, ZNF74, UBXN7, DIDO1, SOCS7, ZIC5, POLR3E, METTL3, AKT2, CREBZF, CDAN1, ZMYM3, MBTD1, GTPBP1, ZNF609, PHLPP1, ZNF592, CECR2, SETDB1, KDM5C, ACVR2B, GOLGA2P7, KDM2B, FAM53B, ZNF687,
PRRC2B, SCAF8, NSD1, CRKL, ZSCAN29, KDM3B, ZBTB39, LIG3, PIP4K2B, SYMPK, MAML1, ZNF500, SUGP2, ZNF512B, KDM4B, PRMT7, ZNF646, AARS2, RBM12, SLC35E2B, SLC38A9, COQ8B, SMARCC2, CABIN1, ZNF324,
FBXO46, NDRG3, KANSL3, SH3GL1P1, YEATS2, KMT2D, ZNF623, ATP7B, USP22, BRD1, MTMR4, H4C16, CAMSAP1, ICE2, TRRAP, GIGYF1, ASXL1, POU3F2, H4C5, PHF8, TUBGCP6, FBXO9, DVL2, PATZ1, BMP8B,
TOP3B, DDX6, ZBTB12, ZNF516, NISCH, WDR82, POLG, ZNF594, WDR33, RBM12B, PASK, ZSCAN25, TARBP1, REPS1, KCTD15, GCN1, KHNYN, XPO1, RNF169, PAN2, AMER1, ZNF318, VHL, CMTR1, FOXK1,
WDR6, PGS1, DNM1P47, H4C8, H4C11, MARK4, H2AC21, KATNIP, AGO1, AP3M2, CACNA1G, ANGEL1, GGA3, HMG20A, HIC2, UNK, UNC119, AXIN1, CUL7, ZNF226, H4C2, FAN1, GSE1, KIF7, ZNF485,
MAU2, POLE, SF3B3, PHLDB3, XRCC3, H6PD, ZBTB5, NYNRIN, ZBTB40, CCNT1, ZFP62, ZNF664, PPP2R3B, RBM33, DHX34, ZNF263, BSDC1, CRAMP1, TFAP4, SDK2, MED12, ATXN7L3, ZC3H4, EHMT1, PKD1,
WDR27, LSM14B, POLL, CPSF7, INTS3, RAB37, GTPBP3, CBX2, ZNF783, PFAS, UBTF, SPRN, SAMD13, DACT3, VARS2, H4C14, OTUD3, NFATC4, JADE3, ADGRL1, ZNF251, CBX5, MGA, ZNF749, NAA40,
BMP7, CCDC134, DPY19L3, ACIN1, APC2, CTD-2369P2.10, ZNF786, BRF1, H4C4, BRD8, SP1, GGA1, RBM15, SBF1, ZBED4, GDF11, NPHP4, UNKL, ZKSCAN8, AC104057.1, OGT, DGCR8, ZNF398, CTB-159G17.4, RP11-152F13.13,
LZTR1, EMILIN3, ZBTB10, WIZ, ZBTB37, PTK7, BLTP3A, EDC3, PLCG1, FAM168A, MTA1, H2BC4, ILF3, ZNF282, EXOC7, CHRNG, UBE2O, ZNF507, NONO, KMT2B, ARHGEF11, IGSF9B, KANSL1, ANAPC5, ZNF776,
ZNF624, ARID1A, ZNF767P, FAM90A15, ZSWIM1, TICRR, PPP4R3A, TBC1D12, NEO1, ZNF496, HPS4, CLK2, TIMELESS, PKD1P1, TRIM65, PANK3, POMK, NLE1, TLE3, CCDC71, ZC3H7B, PHF21A, PBX2, FANCL, DUX4L25,
DHX30, E2F2, PLA2G10, KLHDC10, SKI, LMX1B, KAT8, NUGGC, DCP2, HS3ST2, ATP5PD, NFRKB, PI4KA, DUX4L33, RLIM, QRICH2, EPHB4, CBX6, EML2, DUX4L19, EP400, TNRC18, LLGL1, BSN, PHF10,
CSTF2T, QRICH1, H4C3, ZXDC, SENP6, PODXL2, PLEKHH1, DUX4L16, ZNF84, PURB, BAZ2A, STRCP1, CDK13, KLHL25, RP11-147B8.4, PTPRS, WASH5P, ZNF551, DDX39B, STRN4, MTX3, ZNF236, H1-3, H1-2, ZNF276

Transcription factor: ZNF740 (zinc finger protein 740)
